# ML088

Organism: Homo sapiens
Source: Probes & Drugs

Targets (4):
- IAP: biochemical pActivity 4.97
- ALPG (alkaline phosphatase, germ cell): biochemical pActivity 4.77
- ALPL (alkaline phosphatase, biomineralization associated): biochemical pActivity 5.04
- MAPT (microtubule associated protein tau): biochemical pActivity 4.8
